Organism: Caenorhabditis elegans
Source: Gene Ontology annotations
Aspect: biological process
Evidence codes: IBA biological aspect of ancestor; IEA electronic annotation

Genes annotated directly (2):
- sesn-1 (Sestrin homolog): involved in, IBA; IEA
- nprl-2 (Nitrogen permease regulator 2): involved in, IBA; IEA

Genes annotated directly: involved in, IBA (5):
- aak-1 (5'-AMP-activated protein kinase catalytic subunit alpha-1)
- aak-2 (5'-AMP-activated protein kinase catalytic subunit alpha-2)
- atx-3 (Ataxin-3 homolog)
- F54B3.1 (Protein SZT2)
- nprl-3 (GATOR complex protein NPRL3)

GO term: negative regulation of TORC1 signaling
Any process that stops, prevents or reduces the frequency, rate or extent of TORC1 signaling.
Identifier: GO:1904262
Synonyms: down regulation of TORC1 signal transduction; down regulation of TORC1 signaling; down-regulation of TORC1 signal transduction; down-regulation of TORC1 signaling; downregulation of TORC1 signal transduction; downregulation of TORC1 signaling
Parent terms: is a negative regulation of TOR signaling; is a regulation of TORC1 signaling
Regulates: negatively regulates TORC1 signaling
